# Sf3b1

Organism: Mus musculus
Source: miEAA, miRTarBase mature

microRNAs (2):
- mmu-miR-136-5p
- mmu-miR-181a-5p
